Organism: Homo sapiens
Source: ChEA3 tissue library, endocrine glands
Content: genes co-expressed with the factor in samples of this tissue

Co-expressed genes (300):
RP11-111M22.2 RP11-324H7.1 NIM1K C10orf67 RP3-499B10.3 IL40 ST8SIA1 RP13-93L13.2 GSDMA NOG USP9YP3 MOGAT3 AMER3 KLRK1 AC006335.11 RASGEF1B PTGIR PRRG3 RP11-680E19.1 SLC7A14 SENP7 TAMM41 FGF23 UBTFL11 MARCHF6
DDX4 EEF1A1P31 RP1-34L19.1 PLD5 AC000367.1 RP11-43P5.1 KCNJ15 GMFB HMGN1P14 C3orf70 STK31 HNF4A CHST5 MCOLN2 SH2D1B DIS3L KNL1 CD28 TNFSF13B LYPD4 SLC25A48 CNDP1 NCALD APOOL RBFOX3
CYP2C19 FBXO27 LRRC74B PHACTR1 DEPDC4 HIF3A TCL1B ESRRB TERB1 HEPACAM BTN3A2 MYOG KAT7 ANXA13 PAX5 FAM221B RP11-113I24.1 B3GAT2 MATK TCL1A ZNF302 TMEM150B RNF168 SLC2A4 RP11-462B18.1
SCRG1 CRTAM SINHCAFP3 PCDHGA10 SPATA4 BUB1B ZNF490 LIN28A CD33 VAV1 C12orf60 CFAP251 AC005086.2 LPAR4 GPR35 PDCD4 CATSPERG VRK3 SCGB2A2 ANKRD16 EFNA5 MYADML RP11-38O23.4 SLC7A13 DPPA3
CNKSR2 CPEB1 CACNA1A FZD7 ACTR3B RBM22P2 AC008686.1 KCNJ2 RNF122 ZNF26 OR51E2 C2orf68 SYCP3 TADA2A SCN11A RP11-484L7.1 MAEL KCNH6 SLC3A1 RP11-257K9.8 RP11-694O4.1 AC073055.2 EML6 SEPTIN12 LLNLF-187D8.1
RPGRIP1 AC006509.7 ONECUT3 SCYL3 LMOD3 RBM20 TPM4P1 RPSAP48 ETFBKMT WIPF3 PPM1K MYO15A CSPG4P12 ANKS1B RP11-290O12.1 DNAH3 BACH2 BUB3P1 HTATSF1P1 ZNF726 USP8 GPR83 PLEKHA3 H2AC1 NOX4
AL353898.1 CLEC7A IL10 RPL23AP15 ARSG KCNMB1 BUB1 SLC25A45 UBE2N RP11-722G7.1 ITPRIPL1 CHMP4B AIPL1 GBP6 GDPGP1 TRIM73 RPSAP36 PDGFA SUSD5 TBXA2R ARHGAP42P5 BMPR1B CEP126 PRAME NEGR1
ARHGEF26 GPR85 BPNT1 VENTX RPS6KA6 CLDN11 ADAMTS4 PLA2G2D RPS6P21 LAMB4 DBR1 SLC1A6 CCDC74BP1 DAW1 PABIR3 RENBP HS3ST3B1 BRDT ZBTB8A GTF2H5 LCTL HS3ST1 LPAR3 CATSPER2 TAT
GPM6A THRB LIPH FAM124A CTD-2369P2.10 C4orf36 MAFF SAG FGF8 HOMEZ MTHFD2P1 RPL6P25 MIXL1 LRRC4C MAST4 AL360294.1 LUZP4 CCR6 ZNF688 SMIM31 RPL12P13 TEX11 DPP6 OTC EYA1
YWHAQP5 AC111200.2 CYLC2 COL19A1 PLAG1 RPS4XP9 APELA RIT1 GFOD1 TBX6 RP11-75L1.2 OLA1P2 GRIN2A EMX2 MISO1 RP11-29O13.1 RPS24P13 ARID5B CELF4 MLLT3 IL5RA ROCK1P1 TRABD2A SLC36A2 RP5-890O15.3
PCDHB1 RP11-312J18.5 P2RX7 DFFB AC115617.2 RP11-473P24.2 METTL21A BTBD7P1 SPATA22 RP13-492C18.2 ANAPC15 ABC7-42404400C24.1 STPG1 IL12B TTC17 RP11-349N19.2 ZNF320 DNAJC28 NLRP12 TNFRSF25 ACTMAP SPATA31A7 SP110 SNX31 SPAG8
NANOG CPAP RPSAP29 RPS11P6 RP11-492D6.3 DNAJB5P1 AC004158.1 DNMT3A KCNJ3 CD300E PHAX TCEANC2 CCDC150 ATAD3C RPS6KL1 TFAP4 CTD-2568A17.1 SLC22A9 LINC03042 CACNG2 RP11-592N21.1 ZNG1C RPL15P2 RUNX3 SNRPD1

Transcription factor: SPIB (Spi-B transcription factor)
